Gene list: PSA1
Species: Saccharomyces cerevisiae
Database: Enrichr library PPI Hub Proteins
Set type: proteins that physically interact with the named protein or belong to its complex
Resource: http://amp.pharm.mssm.edu/X2K

Genes (434):
AAT2, ABF2, ABP140, ACC1, ACS2, ADA2, ADE16, ADE3, ADH3, AHA1, AIF1, ALD4, ALD5, ALD6, ALR1, AOS1, APA1, APE1, APE2, APL4, APM4, ARI1, ARO1, ARO8, ARP4,
ARP7, ARP9, ART5, ASP1, ATG11, ATG29, ATX1, BAT1, BNI1, BUB2, BUD32, BUD7, CAF16, CAF40, CAM1, CBF5, CBK1, CCT4, CCT7, CCT8, CDC16, CDC19, CDC24, CDC27, CDC28,
CDC45, CDC55, CDC60, CDC73, CDC9, CHC1, CHS5, CKA1, CLU1, CMK1, COG4, COG8, CPA2, CRD1, CRM1, CSN9, CTF4, CTR9, CWC2, CYS4, DBP6, DBP8, DED81, DEF1, DET1,
DIA1, DJP1, DLD1, DLS1, DOS2, DPS1, DYN3, EAF3, EFT1, ENP1, ERD2, ERG12, ERG13, ERG25, ERG26, ERP4, ESF1, FAA4, FAL1, FAP7, FCP1, FDC1, FOL1, FUR1, GCD7,
GCN1, GCN20, GCN3, GCN5, GDH1, GDH2, GFA1, GGA1, GGA2, GGC1, GLC3, GLN1, GLT1, GPI17, GPT2, GSF2, GSH1, GUS1, HAL9, HCH1, HEM1, HHF1, HIS4, HMG1, HMG2,
HOS2, HRK1, HSP42, HSP60, HTA2, HXT4, IBA57, ICE2, IDP1, IES3, IES5, ILV1, ILV2, ILV3, INO80, IPP1, IXR1, JSN1, KAP104, KAP114, KAP120, KAP122, KAP123, KAP95, KAR2,
KEL1, KEX1, KGD2, KRE2, KRE33, KRI1, LAC1, LAP2, LAP3, LAT1, LCB2, LOS1, LPD1, LSB5, LSM12, LSM4, LSM6, LYS12, LYS21, MAD1, MAE1, MAK21, MAK5, MAL13, MAM3,
MAM33, MAS2, MCK1, MCM1, MCM4, MCM5, MCM6, MCR1, MDG1, MDH1, MDM10, MDS3, MED1, MED7, MET13, MET18, MET5, MFT1, MGE1, MIS1, MKS1, MOT1, MPA43, MRD1, MRPL22,
MRPS35, MRS4, MSH2, MSH3, MSH6, MSN2, MSN5, MSP1, MYO2, MYO4, MYO5, NAB6, NAM7, NAM9, NAN1, NAP1, NAT1, NCE102, NDI1, NEW1, NHP6A, NIF3, NIP7, NMD2, NMD4,
NMD5, NOG2, NOP13, NOP58, NOT3, NOT5, NPA3, NPL6, NPR1, NRP1, NUP188, NUP192, OCA2, OPI1, ORC6, OTU1, PAT1, PCL6, PCL7, PDA1, PET9, PGM1, PHB1, PHO86, PHO91,
PHR1, PIC2, PIM1, PIR1, PMP1, POL2, POR1, PRI2, PRP28, PRP43, PRS3, PSE1, PST2, PTC2, PTC3, PUF3, PUF4, PXL1, PYK2, RAD3, RAD51, RAD52, RCO1, REA1, RET2,
RGD2, RGR1, RIC1, RIX7, RKM3, RLF2, RNR1, RNT1, RPA2, RPA34, RPL10, RPL13B, RPL14B, RPL18A, RPL20A, RPL23A, RPL27A, RPL28, RPL2A, RPL36B, RPL4A, RPL6A, RPL7A, RPL7B, RPL8B,
RPN1, RPN10, RPN11, RPN12, RPN2, RPO26, RPO31, RPS0B, RPS14A, RPS1A, RPS24A, RPS4A, RPS7A, RPT1, RPT3, RRP5, RRP9, RSC1, RSC2, RSC3, RSC4, RSC8, RTN1, RTS1, RVB1,
RVB2, RVS167, SAM1, SAP155, SAP185, SBP1, SCS3, SCS7, SDS23, SEC16, SEC2, SEC26, SEC27, SEC28, SEC3, SEC6, SEC7, SER1, SHQ1, SIW14, SKS1, SLN1, SLX9, SMC3, SMI1,
SMT3, SNA2, SNF6, SNU71, SNX41, SPT5, SPT8, SQT1, SRO9, SRP1, SRP14, SRP68, SSA1, SSA2, SSB1, SSB2, SSE1, SSK1, STE2, STI1, SUP35, SUT1, SVF1, SVL3, SWH1,
SWI6, SXM1, TAF4, TAF8, TAT1, TCB1, TEF1, TEF4, TFB3, THI3, THP2, THR1, TIF1, TOM71, TOS1, TRM44, TRP2, TRP3, TRS65, TSA1, TSL1, TSR2, TTI2, TUB2, TUB3,
TUF1, UBA1, UBP1, UBP3, UPS2, URA2, URA7, UTP15, UTP21, UTP23, UTP6, VAS1, VHR1, VID27, VIP1, VMA2, VMA4, VPS13, VPS4, WTM1, WTM2, XBP1, YAP1801, YAP1802, YCP4,
YDJ1, YEH1, YHB1, YHI9, YME2, YNK1, YOP1, YPT52, YTA7
